abnormal cochlear inner hair cell morphology
Mus musculus (genes given as human orthologs), Harmonizome dataset MPO Gene-Phenotype Associations

any structural anomaly in the sensory cells of the organ of Corti which are in synaptic contact with sensory as well as efferent fibers of the auditory nerve; there is a single row of flask-shaped inner hair cells tightly surrounded by supporting interphalangeal cells; the apical end of each cell is anchored to the cuticular plate and about 100 stereocilia arranged in a more or less linear (or shallow) U-shaped pattern extend from the cell's surface through the cuticular plate into the endolymphic space inferior to the tectorial membrane (Mammalian Phenotype Ontology, MP_0004393)

Link: http://www.informatics.jax.org/searches/Phat.cgi?id=MP:0004393
Set type: phenotype
Association: gene-phenotype associations from phenotyping studies of knockout mice
Measurement: association by various assays depending on phenotype

Genes (95):
- GPX1 (glutathione peroxidase 1)
- LMX1A (LIM homeobox transcription factor 1 alpha)
- CALCB (calcitonin related polypeptide beta)
- IGF1R (insulin like growth factor 1 receptor)
- USH1C (USH1 protein network component harmonin)
- SCRIB (scribble planar cell polarity protein)
- MYO7A (myosin VIIA)
- TUB (TUB bipartite transcription factor)
- EMX2 (empty spiracles homeobox 2)
- GFI1 (growth factor independent 1 transcriptional repressor)
- JAG2 (jagged canonical Notch ligand 2)
- CHD7 (chromodomain helicase DNA binding protein 7)
- EPS8L2 (EPS8 signaling adaptor L2)
- GJB6 (gap junction protein beta 6)
- SIX1 (SIX homeobox 1)
- FSCN2 (fascin actin-bundling protein 2, retinal)
- CLIC5 (CLIC family member 5)
- ADGRV1 (adhesion G protein-coupled receptor V1)
- KCNMA1 (potassium calcium-activated channel subfamily M alpha 1)
- FGF20 (fibroblast growth factor 20)
- PCDH15 (protocadherin related 15)
- MARVELD2 (MARVEL domain containing 2)
- HES1 (hes family bHLH transcription factor 1)
- CACNA1D (calcium voltage-gated channel subunit alpha1 D)
- SOD1 (superoxide dismutase 1)
- SEC24B (SEC24 homolog B, COPII component)
- POU4F3 (POU class 4 homeobox 3)
- SLC19A2 (solute carrier family 19 member 2)
- CDKN2D (cyclin dependent kinase inhibitor 2D)
- LRTOMT (leucine rich transmembrane and O-methyltransferase domain containing)
- KCNQ1 (potassium voltage-gated channel subfamily Q member 1)
- MYO6 (myosin VI)
- PAX8 (paired box 8)
- TMC1 (transmembrane channel like 1)
- SLC26A5 (solute carrier family 26 member 5)
- GATA3 (GATA binding protein 3)
- CDH23 (cadherin related 23)
- PSAP (prosaposin)
- ACAN (aggrecan)
- USH1G (USH1 protein network component sans)
- PTK7 (protein tyrosine kinase 7 (inactive))
- ESR2 (estrogen receptor 2)
- EYA1 (EYA transcriptional coactivator and phosphatase 1)
- BARHL1 (BarH like homeobox 1)
- NOG (noggin)
- APOE (apolipoprotein E)
- CLDN14 (claudin 14)
- SYNJ2 (synaptojanin 2)
- CYS1 (cystin 1)
- SCARB2 (scavenger receptor class B member 2)
- NTRK3 (neurotrophic receptor tyrosine kinase 3)
- SLITRK6 (SLIT and NTRK like family member 6)
- SLC12A2 (solute carrier family 12 member 2)
- CDKN1B (cyclin dependent kinase inhibitor 1B)
- CASP3 (caspase 3)
- GABRB3 (gamma-aminobutyric acid type A receptor subunit beta3)
- CHRNA9 (cholinergic receptor nicotinic alpha 9 subunit)
- PTPRQ (protein tyrosine phosphatase receptor type Q)
- TMPRSS3 (transmembrane serine protease 3)
- SRRM4 (serine/arginine repetitive matrix 4)
- MYO3A (myosin IIIA)
- RDX (radixin)
- SLC4A7 (solute carrier family 4 member 7)
- LHFPL5 (LHFPL tetraspan subfamily member 5)
- ATOH1 (atonal bHLH transcription factor 1)
- ATP8B1 (ATPase phospholipid transporting 8B1)
- FGFR1 (fibroblast growth factor receptor 1)
- SLC17A8 (solute carrier family 17 member 8)
- SLC1A3 (solute carrier family 1 member 3)
- ATP2B2 (ATPase plasma membrane Ca2+ transporting 2)
- ESPN (espin)
- OTOF (otoferlin)
- GABRB2 (gamma-aminobutyric acid type A receptor subunit beta2)
- GRXCR1 (glutaredoxin and cysteine rich domain containing 1)
- BSN (bassoon presynaptic cytomatrix protein)
- TRIOBP (TRIO and F-actin binding protein)
- HR (HR lysine demethylase and nuclear receptor corepressor)
- MKKS (MKKS centrosomal shuttling protein)
- KCNJ10 (potassium inwardly rectifying channel subfamily J member 10)
- HES5 (hes family bHLH transcription factor 5)
- GABRA5 (gamma-aminobutyric acid type A receptor subunit alpha5)
- FZD4 (frizzled class receptor 4)
- NDP (norrin cystine knot growth factor NDP)
- CHRNA10 (cholinergic receptor nicotinic alpha 10 subunit)
- JAG1 (jagged canonical Notch ligand 1)
- SLC26A4 (solute carrier family 26 member 4)
- WHRN (whirlin)
- SLC12A6 (solute carrier family 12 member 6)
- NR2F1 (nuclear receptor subfamily 2 group F member 1)
- MSRB3 (methionine sulfoxide reductase B3)
- NFKB1 (nuclear factor kappa B subunit 1)
- CLRN1 (clarin 1)
- COL11A1 (collagen type XI alpha 1 chain)
- VANGL2 (VANGL planar cell polarity protein 2)
- LOC102723475 (potassium voltage-gated channel subfamily E regulatory subunit 1B)
